# gga-miR-1698

Organism: Gallus gallus
Source: miRDB v6.0
Method: targets predicted by MirTarget, scored from 50 to 100; a score above 80 is most likely real

Predicted targets, score 80 to 90 (43):
APP CACNA2D1 CCDC9B CHAD CLDN18 CNKSR2 EME2 ESM1 FNDC7 FSD2 GHRH KIAA1549 LAT2 LCLAT1 LIN7C LMLN LOC124416954 LOC422926 MSRB1 NEURL1 NME6 NRXN1 ORC2 PAPLN PDCD10
POP5 PPP3R1 PRDM6 PRKAB1 RORA SLC25A12 SLC4A1AP SMG1 SPATA18 SPIC TDRP TSLIG3B TSPAN12 WASHC4 XBP1 XKR7 YWHAG ZSWIM6

Predicted targets, score 90 to 100 (8):
AKNAD1, ARHGAP33, ATRNL1, LRTM2, RAB8A, SARM1, SLC22A23, TAOK1

Transcript models since retired from RefSeq, score 80 or more (25):
XM_003641730, XM_004937046, XM_015278701, XM_015279341, XM_015279342, XM_015279344, XM_015279345, XM_015279854, XM_015281012, XM_015281018, XM_015284534, XM_015286169, XM_015288648, XM_015289420, XM_015289768, XM_015289771, XM_015295800, XM_015295808, XM_015295814, XM_015295822, XM_015295825, XM_015296509, XM_015296511, XM_015301090, XM_428938
